associative learning (GO:0008306)
Homo sapiens, miEAA, GO Annotations indirect mature

microRNAs (46):
- hsa-miR-6775-3p
- hsa-miR-30c-1-3p
- hsa-miR-1291
- hsa-miR-215-5p
- hsa-miR-642a-5p
- hsa-miR-514b-5p
- hsa-miR-4285
- hsa-miR-665
- hsa-miR-4292
- hsa-miR-192-5p
- hsa-miR-7-5p
- hsa-miR-7106-5p
- hsa-miR-335-5p
- hsa-miR-4779
- hsa-miR-151b
- hsa-miR-3184-5p
- hsa-miR-877-3p
- hsa-miR-6788-5p
- hsa-miR-6791-5p
- hsa-miR-6878-5p
- hsa-miR-7845-5p
- hsa-miR-6731-5p
- hsa-miR-151a-5p
- hsa-miR-1247-3p
- hsa-miR-211-3p
- hsa-miR-6825-5p
- hsa-miR-6077
- hsa-miR-4745-3p
- hsa-miR-339-5p
- hsa-miR-129-5p
- hsa-miR-3192-5p
- hsa-miR-6753-5p
- hsa-miR-548e-5p
- hsa-miR-6873-5p
- hsa-miR-4632-3p
- hsa-miR-615-3p
- hsa-miR-1538
- hsa-miR-30c-2-3p
- hsa-miR-3978
- hsa-miR-423-5p
- hsa-miR-8085
- hsa-miR-338-3p
- hsa-let-7e-5p
- hsa-miR-9-5p
- hsa-miR-765
- hsa-miR-26b-5p
